GO term: zinc ion transmembrane transport
Species: Caenorhabditis elegans
Database: Gene Ontology annotations
Description: A process in which a zinc II ion is transported from one side of a membrane to the other by means of some agent such as a transporter or pore.
Identifier: GO:0071577
Synonyms: zinc II ion transmembrane transport; zinc ion membrane transport; zinc transmembrane transport
Parent terms: is a zinc ion transport; is a monoatomic cation transmembrane transport
Child terms with annotated genes: zinc ion import into organelle (1); zinc ion import across plasma membrane (9)
Aspect: biological process
Evidence codes: IBA biological aspect of ancestor; IMP mutant phenotype

Genes annotated directly (1):
- cdf-2 (Cation efflux protein cytoplasmic domain-containing protein): involved in, IMP PMID:20148972; IBA

Genes annotated directly: involved in, IBA (6):
zipt-17, ttm-1, cdf-1, zipt-13, zipt-7.1, zipt-7.2

Further genes annotated to more specific terms (10):
- slc-30A5 (Proton-coupled zinc antiporter SLC30A5)
- zipt-1 (Zrt (ZRT), Irt- (IRT-) like Protein Transporter)
- zipt-11 (Zinc transporter ZIP11)
- zipt-15 (Zinc transporter ZIP8)
- zipt-16 (Zrt (ZRT), Irt- (IRT-) like Protein Transporter)
- zipt-2.1 (Zinc transporter ZIP3)
- zipt-2.2 (Zinc transporter ZIP3)
- zipt-2.3 (Zinc transporter ZIP3)
- zipt-2.4 (Zinc transporter ZIP3)
- zipt-3 (Zinc/iron permease)
